Organism: Homo sapiens
Source: MSigDB 2026.2.Hs, GO biological process

Members (28):
- ACP2 (acid phosphatase 2, lysosomal)
- BPIFA1 (BPI fold containing family A member 1)
- BSG (basigin (Ok blood group))
- BST2 (bone marrow stromal cell antigen 2)
- CAV1 (caveolin 1)
- CH25H (cholesterol 25-hydroxylase)
- CXCL8 (C-X-C motif chemokine ligand 8)
- EXOC2 (exocyst complex component 2)
- EXOC7 (exocyst complex component 7)
- FBLN1 (fibulin 1)
- FMR1 (fragile X messenger ribonucleoprotein 1)
- FUCA2 (alpha-L-fucosidase 2)
- FURIN (furin, paired basic amino acid cleaving enzyme)
- HMGB1 (high mobility group box 1)
- HS3ST5 (heparan sulfate-glucosamine 3-sulfotransferase 5)
- ITGAV (integrin subunit alpha V)
- KRT6A (keratin 6A)
- LGALS1 (galectin 1)
- LGALS9 (galectin 9)
- LTF (lactotransferrin)
- MUC5B (mucin 5B, oligomeric mucus/gel-forming)
- NECTIN2 (nectin cell adhesion molecule 2)
- P4HB (prolyl 4-hydroxylase subunit beta)
- SMPD1 (sphingomyelin phosphodiesterase 1)
- TMPRSS2 (transmembrane serine protease 2)
- TMPRSS4 (transmembrane serine protease 4)
- TRIM15 (tripartite motif containing 15)
- TRIM62 (tripartite motif containing 62)

Gene list: GOBP_REGULATION_OF_BIOLOGICAL_PROCESS_INVOLVED_IN_SYMBIOTIC_INTERACTION
regulation of biological process involved in symbiotic interaction
Exact source: GO:0043903
